Human papillomavirus E1 region messenger RNA (HPV E1 mRNA)
Therapeutic Target Database, discontinued target

Gene: HPV E1 mRNA
Synonyms: Replication protein E1 (mRNA); E1 (mRNA); ATP-dependent helicase E1 (mRNA)
Class: mRNA target
EC number: EC 3.6.4.12
Function: It forms a complex with the viral E2 protein. The E1-E2 complex binds to the replication origin which contains binding sites for both proteins. During the initial step, a dimer of E1 interacts with a dimer of protein E2 leading to a complex that binds the viral origin of replication with high specificity. Then, a second dimer of E1 displaces the E2 dimer in an ATP-dependent manner to form the E1 tetramer. Following this, two E1 monomers are added to each half of the site, which results in the formation of two E1 trimers on the viral ori. Subsequently, two hexamers will be created. The double hexamer acts as a bi-directional helicase machinery and unwinds the viral DNA and then recruits the host DNA polymerase to start replication. ATP-dependent DNA helicase required for initiation of viral DNA replication.

Drugs by highest clinical status
Discontinued in Phase 1: MBI 1121
